Compound: PI3K/BET INHIBITOR LY294002
Species: Homo sapiens
Database: DGIdb

Targets (6):
- BRAF (B-Raf proto-oncogene, serine/threonine kinase): JAX-CKB
- FGFR3 (fibroblast growth factor receptor 3): JAX-CKB
- KIT (KIT proto-oncogene, receptor tyrosine kinase): JAX-CKB
- MTOR (mechanistic target of rapamycin kinase): CIViC
- PIK3CA (phosphatidylinositol-4,5-bisphosphate 3-kinase catalytic subunit alpha): JAX-CKB
- PTEN (phosphatase and tensin homolog): CIViC, JAX-CKB
